Organism: Bos taurus
Source: Gene Ontology annotations
Aspect: biological process
Evidence codes: IEA electronic annotation; ISS sequence or structural similarity

Genes annotated directly (1):
- BMP4 (bone morphogenetic protein 4): involved in, IEA; ISS

GO term: intermediate mesodermal cell differentiation
The process in which a relatively unspecialized cell acquires specialized features of an intermediate mesoderm cell.
Identifier: GO:0048392
Synonyms: intermediate mesoderm cell differentiation
Parent terms: is a mesodermal cell differentiation; part of intermediate mesoderm formation
